GO0000160 two component signal transduction system phosphorelay
Mus musculus, miEAA, miRWalk GO mature

microRNAs (6):
- mmu-miR-124-3p
- mmu-miR-7b-5p
- mmu-miR-362-5p
- mmu-miR-297a-5p
- mmu-miR-9-5p
- mmu-miR-26a-5p
